Organism: Mus musculus
Source: Gene Ontology annotations
Aspect: biological process
Evidence codes: IMP mutant phenotype; ISS sequence or structural similarity

Genes annotated directly (10):
- Apoa4 (apolipoprotein A-IV): acts upstream of or within, ISS (occurs in intestine; occurs in cytosol) PMID:17449472
- Apob (apolipoprotein B): acts upstream of or within, ISS (occurs in intestine; occurs in cytosol) PMID:17449472; ISS PMID:20237389
- Cd36 (CD36 molecule): acts upstream of or within, IMP PMID:20237389
- Ces1g (carboxylesterase 1G): acts upstream of or within, IMP PMID:23145182
- Fabp1 (fatty acid binding protein 1, liver): acts upstream of or within, IMP (occurs in intestine; occurs in cytosol) PMID:17449472; IMP PMID:20237389
- Fabp2 (fatty acid binding protein 2, intestinal): acts upstream of or within, ISS (occurs in intestine; occurs in cytosol) PMID:17449472
- Lpcat3 (lysophosphatidylcholine acyltransferase 3): involved in, IMP PMID:26833026
- Plagl2 (pleiomorphic adenoma gene-like 2): acts upstream of or within, IMP PMID:17983586
- Ppia (peptidylprolyl isomerase A): acts upstream of or within, ISS (occurs in intestine; occurs in cytosol) PMID:17449472
- Vamp7 (vesicle-associated membrane protein 7): acts upstream of or within, ISS PMID:20237389

GO term: chylomicron assembly
The non-covalent aggregation and arrangement of proteins and lipids in the intestine to form a chylomicron.
Identifier: GO:0034378
Parent terms: is a plasma lipoprotein particle assembly
